Organism: Schizosaccharomyces pombe
Source: PomBase single-locus phenotype annotations

Genes whose perturbation gives this phenotype (2):
- clr4 (histone lysine H3-K9 methyltransferase (Suv39) Clr4): clr4delta (deletion, Chromatin immunoprecipitation experiment) PMID:21151114
- pab2 (poly(A)-binding protein Pab2): pab2delta (deletion, Chromatin immunoprecipitation experiment) PMID:20622014

Phenotype: normal protein localization to chromatin at ncRNA gene
A cell phenotype observed in the vegetative growth phase of the life cycle in which the localization of a protein to chromatin at non-coding RNA (ncRNA) genes is normal (i.e. indistinguishable from wild type).
Identifier: FYPO:0005083
Synonyms: normal protein localisation to chromatin at ncRNA gene; normal protein localization to chromatin at ncRNA gene during vegetative growth
Parent terms: is a normal protein localization to chromatin during vegetative growth
